# CaR-1

Organism: Homo sapiens
Source: Harmonizome dataset GDSC Cell Line Gene Expression Profiles
Set type: cell line
Association: gene-cell line associations by differential expression of gene across cell lines
Measurement: gene expression by microarray

Human rectal carcinoma cell line. (BRENDA Tissue and Enzyme Source Ontology, BTO_0003131)

High expression (115):
- DUSP14 (dual specificity phosphatase 14)
- NUP160 (nucleoporin 160)
- NAT1 (N-acetyltransferase 1)
- CCL2 (C-C motif chemokine ligand 2)
- CXCL5 (C-X-C motif chemokine ligand 5)
- ANKRD1 (ankyrin repeat domain 1)
- CFTR (CF transmembrane conductance regulator)
- ANXA2P2 (annexin A2 pseudogene 2)
- USP25 (ubiquitin specific peptidase 25)
- CNOT6 (CCR4-NOT transcription complex subunit 6)
- ITGB8 (integrin subunit beta 8)
- PPBP (pro-platelet basic protein)
- PKP4 (plakophilin 4)
- TEAD1 (TEA domain transcription factor 1)
- CAST (calpastatin)
- BTG3 (BTG anti-proliferation factor 3)
- TLR6 (toll like receptor 6)
- TADA2A (transcriptional adaptor 2A)
- SPOCK2 (SPARC (osteonectin), cwcv and kazal like domains proteoglycan 2)
- KISS1 (KiSS-1 metastasis suppressor)
- DDX52 (DExD-box helicase 52)
- MAPK9 (mitogen-activated protein kinase 9)
- TCHH (trichohyalin)
- PTTG1IP (PTTG1 interacting protein)
- OTUD4 (OTU deubiquitinase 4)
- CXCL3 (C-X-C motif chemokine ligand 3)
- BID (BH3 interacting domain death agonist)
- CHMP3 (charged multivesicular body protein 3)
- MRPL33 (mitochondrial ribosomal protein L33)
- CALB1 (calbindin 1)
- SNX24 (sorting nexin 24)
- ABL2 (ABL proto-oncogene 2, non-receptor tyrosine kinase)
- GALR2 (galanin receptor 2)
- CFLAR (CASP8 and FADD like apoptosis regulator)
- PANX1 (pannexin 1)
- SLC6A14 (solute carrier family 6 member 14)
- PDE4B (phosphodiesterase 4B)
- ETS1 (ETS proto-oncogene 1, transcription factor)
- TLR1 (toll like receptor 1)
- PDE8A (phosphodiesterase 8A)
- VNN1 (vanin 1)
- ECHDC1 (ethylmalonyl-CoA decarboxylase 1)
- KLK5 (kallikrein related peptidase 5)
- TMED7 (transmembrane p24 trafficking protein 7)
- SAA1 (serum amyloid A1)
- CALM2 (calmodulin 2)
- ANXA2P3 (annexin A2 pseudogene 3)
- AKTIP (AKT interacting protein)
- ADAM10 (ADAM metallopeptidase domain 10)
- GRAMD2B (GRAM domain containing 2B)
- H3-3B (H3.3 histone B)
- STEAP4 (STEAP4 metalloreductase)
- PLAAT3 (phospholipase A and acyltransferase 3)
- PMEPA1 (prostate transmembrane protein, androgen induced 1)
- THBS1 (thrombospondin 1)
- HDAC9 (histone deacetylase 9)
- LCN2 (lipocalin 2)
- EEF1D (eukaryotic translation elongation factor 1 delta)
- ICMT (isoprenylcysteine carboxyl methyltransferase)
- SERPINA1 (serpin family A member 1)
- PHLDA3 (pleckstrin homology like domain family A member 3)
- CDKN1A (cyclin dependent kinase inhibitor 1A)
- SUMO4 (small ubiquitin like modifier 4)
- MMP7 (matrix metallopeptidase 7)
- SAA4 (serum amyloid A4, constitutive)
- UGCG (UDP-glucose ceramide glucosyltransferase)
- TMOD3 (tropomodulin 3)
- VPS4B (vacuolar protein sorting 4 homolog B)
- FTSJ1 (FtsJ RNA 2'-O-methyltransferase 1)
- RACK1 (receptor for activated C kinase 1)
- PPP2R3A (protein phosphatase 2 regulatory subunit B''alpha)
- ART3 (ADP-ribosyltransferase 3 (inactive))
- INHBA (inhibin subunit beta A)
- SERPINB2 (serpin family B member 2)
- EDN1 (endothelin 1)
- CTSV (cathepsin V)
- PSMD12 (proteasome 26S subunit, non-ATPase 12)
- HS3ST1 (heparan sulfate-glucosamine 3-sulfotransferase 1)
- ITGB6 (integrin subunit beta 6)
- PDGFB (platelet derived growth factor subunit B)
- NAT2 (N-acetyltransferase 2)
- SOCS6 (suppressor of cytokine signaling 6)
- ADAM9 (ADAM metallopeptidase domain 9)
- MRPL58 (mitochondrial ribosomal protein L58)
- ZW10 (zw10 kinetochore protein)
- SLC20A2 (solute carrier family 20 member 2)
- PSMC3 (proteasome 26S subunit, ATPase 3)
- PRRG1 (proline rich and Gla domain 1)
- IGBP1 (immunoglobulin binding protein 1)
- KRT6B (keratin 6B)
- TRIM2 (tripartite motif containing 2)
- SLC39A8 (solute carrier family 39 member 8)
- MYO1E (myosin IE)
- MPZL1 (myelin protein zero like 1)
- EIF2AK2 (eukaryotic translation initiation factor 2 alpha kinase 2)
- VTCN1 (V-set domain containing T cell activation inhibitor 1)
- NT5C2 (5'-nucleotidase, cytosolic II)
- MAP3K2 (mitogen-activated protein kinase kinase kinase 2)
- TGFA (transforming growth factor alpha)
- TXNDC9 (thioredoxin domain containing 9)
- NEDD4L (NEDD4 like E3 ubiquitin protein ligase)
- RGS10 (regulator of G protein signaling 10)
- SRI (sorcin)
- GPR87 (G protein-coupled receptor 87)
- PPCS (phosphopantothenoylcysteine synthetase)
- BIRC2 (baculoviral IAP repeat containing 2)
- EXOSC9 (exosome component 9)
- DGCR11 (DiGeorge syndrome critical region gene 11)
- NT5C (5', 3'-nucleotidase, cytosolic)
- ITPRID2 (ITPR interacting domain containing 2)
- RARRES1 (retinoic acid receptor responder 1)
- PHKB (phosphorylase kinase regulatory subunit beta)
- CST6 (cystatin E/M)
- ATP5PD (ATP synthase peripheral stalk subunit d)
- GPC4 (glypican 4)

Low expression (242):
NT5M, TOB2, PAN2, KCNQ4, WNT2B, CD4, HSD17B14, KDM8, ACVRL1, SPPL2B, KLF8, MEPE, GCM1, RASSF1, DROSHA, WDR59, BAZ2A, MAGEB4, MAP1LC3C, PPFIA3, BRD8, PRDM8, NF2, SEMG2, NPY,
SEC61A2, TNFRSF17, ADAMTS6, BANP, METTL3, QTGAL, STK11, NTNG1, ZNF135, DYNC2I1, SULT1A2, KHDC4, PMS1, ZNF682, WDR25, SULT1A1, EPS15L1, NELL2, ABHD6, CEBPE, LARS2, IL25, TXNL4B, NSMCE2, NIN,
SCTR, NOL12, EEF1G, OPRD1, H3C2, ZNF14, TBCD, ANKRD7, KLHL3, LOC399491, BTN2A3P, ZNF248, YME1L1, FASLG, MAGEC3, CLEC16A, PITX3, TIGD6, HSPB2, RND2, SERPIND1, GRIN1, HIBADH, PDGFRB, ESYT1,
NELL1, P2RY1, STAM, SERPINI1, AOC3, GRIK5, KNL1, TYRP1, NXF1, FAM53C, ZNF692, CEP152, PSRC1, VAMP1, ATP5F1B, DNTT, MRPL2, FKBP11, LTB4R, NPFF, SYP, DUS2, FMNL2, SPHK2, MAPK8IP3,
PYY2, LIMD2, CD163, CAPRIN2, HOXD4, C1QB, UBP1, PCDHGA9, CHIT1, LTB4R2, SPG7, PLA2R1, SHPRH, TAS2R16, UPF2, CSNK1D, GLT8D1, EDA, SPRY4, MAST3, GPR17, PLEKHH3, TRIM58, RHOBTB2, FAM110D,
NOMO2, SLC45A2, TAS2R14, TMEM39B, PTGDS, UPB1, TCF3, ZFR2, SETD1B, ST3GAL2, ITPR2, ANGPT2, FBXL8, WAC, LUC7L, ACIN1, CD6, KANK3, ZFHX2, CNGB1, TBC1D10B, MUM1, PRAMEF10, MED23, CSAG2,
MUSK, MRM1, NRXN3, NECAB2, S100PBP, IFNA13, KIR3DX1, CDH2, KIN, ALOX12B, MUC13, DAB1, FAM234B, AHSA1, ERG, SIN3B, ZFP64, ZBTB24, SLC30A4, JMJD6, POLRMT, NGF, LY86, GRIN2A, TMEM161A,
COL14A1, MXD4, RAPGEF6, PUS1, PPFIBP2, LPAL2, PTGIR, LINC00652, RBMXL2, THAP3, CHRNA2, PGLYRP4, MSH5, POU3F4, WSB1, ZNF444, EBF2, OXT, GDPD2, MEP1B, ZMYND8, NPRL2, ABI3BP, ACTR6, TOP2B,
SLC66A3, GPD1, ACTR3B, ARID1A, CRYBA1, TNPO2, HBZ, APBA3, CLEC10A, WIZ, IL17B, PIAS4, PPP3CC, DPF1, PEX5, SUGP2, ENTPD1, CABIN1, HEYL, ARHGEF2, MXD1, XPO6, ARSF, NFATC3, ADARB2,
CARD8, BTAF1, HAPLN2, SOHLH2, PCDH9, PTTG2, GYS2, NUP43, NABP2, PLEKHO1, MEN1, VENTXP1, CSNK1G2, FLI1, ANGPT4, TNP1, PRR14
